microRNA set: AURKB
Species: Homo sapiens
Database: miEAA, NPInter mature

microRNAs (10):
- hsa-miR-500b-5p
- hsa-miR-200a-5p
- hsa-miR-125b-5p
- hsa-miR-326
- hsa-miR-494-3p
- hsa-miR-362-5p
- hsa-miR-141-3p
- hsa-miR-4306
- hsa-miR-330-3p
- hsa-miR-185-3p
